Disease: dilated cardiomyopathy 1H
Species: Rattus norvegicus
Database: Alliance of Genome Resources disease annotations
Description: A dilated cardiomyopathy that has material basis in variation in the chromosome region 2q14-q22.
Identifier: DOID:0110429
Synonyms: CMD1H; dilated cardiomyopathy with conduction defect
Parent terms: is a monogenic disease; is a dilated cardiomyopathy
Evidence codes: IEA electronic annotation

Associated genes (9):
- Aifm1 (apoptosis inducing factor, mitochondria associated 1): marker via orthology, IEA based on AIFM1 (Hsa)
- Cyp11b3 (cytochrome P450, family 11, subfamily b, polypeptide 3): implicated via orthology, IEA based on CYP11B2 (Hsa)
- RT1-Ba (RT1 class II, locus Ba): implicated via orthology, IEA based on HLA-DQA1 (Hsa)
- RT1-B (RT1 class II, locus B): implicated via orthology, IEA based on HLA-DQB1 (Hsa)
- Adrb3 (adrenoceptor beta 3): implicated via orthology, IEA based on ADRB3 (Hsa)
- Tnf (tumor necrosis factor): marker via orthology, IEA based on TNF (Hsa)
- Slc25a4 (solute carrier family 25 member 4): implicated via orthology, IEA based on SLC25A4 (Hsa)
- Trpc5 (transient receptor potential cation channel, subfamily C, member 5): marker via orthology, IEA based on TRPC5 (Hsa)
- RT1-Bb (RT1 class II, locus Bb): implicated via orthology, IEA based on HLA-DQB1 (Hsa)
